Organism: Sus scrofa
Source: Gene Ontology annotations
Aspect: molecular function
Evidence codes: IBA biological aspect of ancestor; IEA electronic annotation

Genes annotated directly (4):
- PDGFRB: enables, IEA
- NRP1 (neuropilin 1): enables, IBA; IEA
- PDGFRA: enables, IEA
- KDR (kinase insert domain receptor): enables, IEA

GO term: vascular endothelial growth factor binding
Binding to a vascular endothelial growth factor.
Identifier: GO:0038085
Synonyms: VEGF binding
Parent terms: is a growth factor binding
